GO term: negative regulation of establishment of protein localization
Species: Rattus norvegicus
Database: Gene Ontology annotations
Description: Any process that stops, prevents or reduces the frequency, rate or extent of establishment of protein localization.
Identifier: GO:1904950
Synonyms: down regulation of establishment of protein localisation; down regulation of establishment of protein localization; down regulation of protein positioning; down regulation of protein recruitment; down-regulation of establishment of protein localisation; down-regulation of establishment of protein localization
Parent terms: is a negative regulation of biological process; is a regulation of establishment of protein localization
Regulates: negatively regulates establishment of protein localization
Child terms with annotated genes: negative regulation of protein transport (154); negative regulation of protein targeting to membrane (10); negative regulation of establishment of protein localization to telomere (1)
Aspect: biological process
Evidence codes: ISO sequence orthology

Genes annotated directly (1):
- Coro2b (coronin 2B): acts upstream of or within, ISO

Further genes annotated to more specific terms (165):
Abcc8 Acvr1c Adra2a Adtrp Akap1 Aldh7a1 Angpt1 Anxa1 Anxa13 Anxa5 Apod Apoe Bard1 Bmp8a Cabp1 Ccn3 Cd200 Cd36 Cd36l1 Cdk5 Chga Chp1 Crhr2 Csk Cyp51
Derl2 Derl3 Dmtn Drd2 Drd3 Drd4 Ei24 Eny2 Epha5 Erlec1 Erp29 F2r Fam3d Fam76b Fermt1 Fkbp1b Foxo1 Frmd4a Gdi1 Ghrl Ghsr Gnao1 Gnaz Hadh Hdac1
Hdac3 Hmgcr Hnf4a Idh2 Idua Ifnb1 Il12a Il12b Il1b Inhbb Inpp5k Ins2 Irs1 Itgb1bp1 Jagn1 Kcnb1 Kcne1 Kcnj11 Kcnq1 Klf7 LOC134486712 Lypla1 Lyplal1 Madd Map4k4
Mdfic Midn Mir128-1 Mir128-2 Mir146a Mir148a Mir199a2 Mir19a Mir19b1 Mir19b2 Mir30c1 Mir30c2 Mir93 Mtnr1a Mtnr1b Mup4l1 Ndufaf2 Neo1 Nf1 Nfkbia Nme4 Nmu Nmur1 Nos1 Npff
Nr1h3 Ogt Oprm1 Os9 Oxct2a Park7 Pde1c Pde3b Pde4c Pde8b Pfkl Pim3 Pkdcc Pkia Pkig Ppm1f Ppp2ca Ppp3ca Prkn Psmd9 Ptger3 Ptpmt1 Ptpn11 Rab11fip1 Rab11fip3
Rab11fip5 Rab23 Rangap1 Rest Rhbdf1 Rhbdf2 Rptor Rsad2 Sergef Sirt4 Sirt6 Snx12 Snx3 Sp100 Srcin1 Srebf1 Srrm3 Stxbp5l Sumo1 Svip Syt4 Sytl4 Tbc1d1 Terf1 Tgs1
Txn1 Ubac2 Ube2g2 Ube2j1 Ucp2 Ufm1 Usp17l8 Usp17la Usp17la2 Usp17lh Uts2 Vsnl1 Yod1 Ywhab Ywhae
